positive regulation of interleukin-1 production
Sus scrofa, Gene Ontology annotations

Any process that activates or increases the frequency, rate, or extent of interleukin-1 production.

Identifier: GO:0032732
Synonyms: positive regulation of IL-1 production; up regulation of interleukin-1 production; up-regulation of interleukin-1 production; upregulation of interleukin-1 production
Parent terms: is a positive regulation of cytokine production; is a regulation of interleukin-1 production
Regulates: positively regulates interleukin-1 production
Child terms with annotated genes: positive regulation of interleukin-1 alpha production (1); positive regulation of interleukin-1 beta production (30)
Aspect: biological process
Evidence codes: IEA electronic annotation

Genes annotated directly: involved in, IEA (6):
- HAVCR2 (hepatitis A virus cellular receptor 2)
- PANX1 (pannexin 1)
- PANX2 (pannexin 2)
- PANX3 (pannexin 3)
- TLR4 (toll like receptor 4)
- TMED10 (transmembrane p24 trafficking protein 10)

Further genes annotated to more specific terms (28):
A0A8D1E428 AGER APP AZU1 CASP1 CCL3L1 CLEC7A EGR1 F2RL1 GBP5 GSDMD HSPB1 IL6 INAVA ISL1 JAK2 MALT1 MYD88 P2RX7 PYCARD RIPK2 TLR6 TLR8 TNF TRIM16
TYROBP USP50 WNT5A
